Organism: Homo sapiens
Source: miEAA, GO Annotations indirect mature

microRNAs (38):
- hsa-miR-1200
- hsa-miR-125a-3p
- hsa-miR-130b-5p
- hsa-miR-1324
- hsa-miR-146a-3p
- hsa-miR-150-5p
- hsa-miR-186-3p
- hsa-miR-186-5p
- hsa-miR-216b-5p
- hsa-miR-218-1-3p
- hsa-miR-301a-5p
- hsa-miR-301b-5p
- hsa-miR-3167
- hsa-miR-3191-5p
- hsa-miR-378a-5p
- hsa-miR-3921
- hsa-miR-3934-5p
- hsa-miR-4312
- hsa-miR-4324
- hsa-miR-4524b-3p
- hsa-miR-4653-5p
- hsa-miR-4682
- hsa-miR-4753-3p
- hsa-miR-4768-5p
- hsa-miR-520g-3p
- hsa-miR-520h
- hsa-miR-544b
- hsa-miR-627-3p
- hsa-miR-640
- hsa-miR-6778-3p
- hsa-miR-6790-3p
- hsa-miR-6809-3p
- hsa-miR-6821-3p
- hsa-miR-6833-3p
- hsa-miR-6880-3p
- hsa-miR-764
- hsa-miR-876-5p
- hsa-miR-9-3p

microRNA set: cell surface receptor signaling pathway involved in cell-cell signaling (GO:1905114)
